Organism: Homo sapiens
Source: Enrichr library Rare Diseases AutoRIF ARCHS4 Predictions
Set type: genes associated with a disease
Resource: https://amp.pharm.mssm.edu/geneshot/

Genes (200):
A1CF, AADAC, ABCG8, ACOX1, ACOX2, ACSM2B, ACSM5, ADH1A, ADH1C, ADH4, ADH6, AFM, AGXT, AGXT2, AKR1C4, AKR7A3, ALB, ALDH3A2, ALDOB, AMBP, ANGPTL3, AOC1, AOX1, APOA5, APOC3,
APOC4-APOC2, APOH, ARG1, ARHGEF10L, ATP8B1, B3GNT3, C1orf115, C2, C3, C3P1, C4A, C4B, C4BPA, C6, C7, C8A, C8B, C9, CAPN5, CCL15-CCL14, CDH17, CDX1, CDX2, CES2, CFB,
CFHR2, CFHR5, CFI, CGN, CHP2, CLDN7, CLRN3, COBLL1, CPB2, CREB3L3, CTNND1, CYP21A2, CYP2C18, CYP2C8, CYP2C9, CYP2D6, CYP2E1, CYP2J2, CYP4A11, CYP4F12, CYP4F2, DPYS, EHHADH, ELF3, ENTPD5,
ENTPD8, EPB41L4B, EPCAM, EPHX1, EPS8L3, F11, F2, F9, FABP1, FAM3D, FCGBP, FGA, FGB, FGG, FGL1, FMO3, FMO5, FTCD, FXYD3, G6PC1, GATM, GBA3, GJB1, GLYCTK, GPA33,
GPT, GSTA1, GUCY2C, H6PD, HAO1, HGD, HMGCS2, HNF4A, HPN, HPR, HPX, HSD17B6, ISX, ITIH1, ITIH4, KCNQ1, KHK, KIAA1671, KNG1, KRT20, LGALS4, MAOA, MAOB, MAT1A, MBL2,
MISP, MLXIPL, MOGAT2, MST1, MST1L, MTARC2, MTND4P20, MTTP, MUC13, MYH14, MYO1D, MYO5B, NAT2, NR1H4, NR1I2, NR5A1, ORM1, ORM2, OTC, PBLD, PCK1, PCK2, PHGR1, PLA2G12B, PLEKHG6,
PLG, PLS1, POF1B, PON1, POR, PRAP1, PROC, PRR15, PRR15L, PTPRH, RARRES2, RBM47, RGN, RNF128, RP11-903H12.5, SAA4, SDCBP2, SEC16B, SELENOP, SEMA4G, SERPINA1, SERPINA4, SERPINA5, SERPINC1, SLC10A1,
SLC17A4, SLC22A1, SLC22A7, SLC25A47, SLC28A1, SLC2A2, SLC38A3, SLC39A14, SLC39A5, SLCO1B1, SMPDL3A, STAR, SULT2A1, TAT, TJP2, TMEM176A, TMEM37, TMEM82, TMT1A, TSPAN8, UGT1A4, UGT2B7, USH1C, VTN, ZG16

Gene set: Hypoaldosteronism
